Organism: Homo sapiens
Source: Harmonizome dataset JASPAR Predicted Transcription Factor Targets
Set type: transcription factor
Association: target gene-transcription factor associations predicted using known transcription factor binding site motifs
Measurement: association by computational motif search

Genes (150):
- ACOT12 (acyl-CoA thioesterase 12)
- ACP5 (acid phosphatase 5, tartrate resistant)
- ACSL4 (acyl-CoA synthetase long chain family member 4)
- ACVR1B (activin A receptor type 1B)
- ADIG (adipogenin)
- ADRM1 (ADRM1 26S proteasome ubiquitin receptor)
- AKT2 (AKT serine/threonine kinase 2)
- ALYREF (Aly/REF export factor)
- AMPH (amphiphysin)
- ANKS1B (ankyrin repeat and sterile alpha motif domain containing 1B)
- ARHGEF7 (Rho guanine nucleotide exchange factor 7)
- ARIH1 (ariadne RBR E3 ubiquitin protein ligase 1)
- ARMC8 (armadillo repeat containing 8)
- ASB4 (ankyrin repeat and SOCS box containing 4)
- ASIC4 (acid sensing ion channel subunit family member 4)
- ASPM (assembly factor for spindle microtubules)
- ATP6V0A2 (ATPase H+ transporting V0 subunit a2)
- B3GALT2 (beta-1,3-galactosyltransferase 2)
- BET1 (Bet1 golgi vesicular membrane trafficking protein)
- BGLAP (bone gamma-carboxyglutamate protein)
- C9orf85 (chromosome 9 open reading frame 85)
- CAMKMT (calmodulin-lysine N-methyltransferase)
- CANX (calnexin)
- CAPNS2 (calpain small subunit 2)
- CARS1 (cysteinyl-tRNA synthetase 1)
- CCDC32 (coiled-coil domain containing 32)
- CCL28 (C-C motif chemokine ligand 28)
- CD68 (CD68 molecule)
- CEP57 (centrosomal protein 57)
- CLEC1A (C-type lectin domain family 1 member A)
- CNOT1 (CCR4-NOT transcription complex subunit 1)
- COP1 (COP1 E3 ubiquitin ligase)
- CTNNA2 (catenin alpha 2)
- CTPS2 (CTP synthase 2)
- DCAF17 (DDB1 and CUL4 associated factor 17)
- DDX39A (DExD-box helicase 39A)
- DENND4A (DENN domain containing 4A)
- DOP1B (DOP1 leucine zipper like protein B)
- ECH1 (enoyl-CoA hydratase 1)
- EIF3B (eukaryotic translation initiation factor 3 subunit B)
- EVI2B (ecotropic viral integration site 2B)
- FKBP9 (FKBP prolyl isomerase 9)
- FLNB (filamin B)
- FLNC (filamin C)
- FMNL1 (formin like 1)
- FRMD6 (FERM domain containing 6)
- GABRG1 (gamma-aminobutyric acid type A receptor subunit gamma1)
- GABRQ (gamma-aminobutyric acid type A receptor subunit theta)
- GALNT13 (polypeptide N-acetylgalactosaminyltransferase 13)
- GALNT4 (polypeptide N-acetylgalactosaminyltransferase 4)
- GAST (gastrin)
- GDA (guanine deaminase)
- GFRA4 (GDNF family receptor alpha 4)
- GHR (growth hormone receptor)
- GPM6A (glycoprotein M6A)
- H1-5 (H1.5 linker histone, cluster member)
- HMGN1 (high mobility group nucleosome binding domain 1)
- HPCAL4 (hippocalcin like 4)
- HTR5BP (5-hydroxytryptamine receptor 5B, pseudogene)
- HTT (huntingtin)
- IFI44L (interferon induced protein 44 like)
- IZUMO3 (IZUMO family member 3)
- KCNAB2 (potassium voltage-gated channel subfamily A regulatory beta subunit 2)
- KCNJ11 (potassium inwardly rectifying channel subfamily J member 11)
- KCNN2 (potassium calcium-activated channel subfamily N member 2)
- KLF14 (KLF transcription factor 14)
- KRT9 (keratin 9)
- LIM2 (lens intrinsic membrane protein 2)
- LMO2 (LIM domain only 2)
- LYRM4 (LYR motif containing 4)
- MACROD2 (mono-ADP ribosylhydrolase 2)
- MEGF9 (multiple EGF like domains 9)
- MEIG1 (meiosis/spermiogenesis associated 1)
- MFSD1 (major facilitator superfamily domain containing 1)
- MIR186 (microRNA 186)
- MIRLET7G (microRNA let-7g)
- MSL3 (MSL complex subunit 3)
- MYH13 (myosin heavy chain 13)
- NAP1L5 (nucleosome assembly protein 1 like 5)
- NEGR1 (neuronal growth regulator 1)
- NLRP6 (NLR family pyrin domain containing 6)
- NMNAT1 (nicotinamide nucleotide adenylyltransferase 1)
- NPTX2 (neuronal pentraxin 2)
- NUAK1 (NUAK family kinase 1)
- OR10J3 (olfactory receptor family 10 subfamily J member 3 (gene/pseudogene))
- OR2D2 (olfactory receptor family 2 subfamily D member 2)
- OR2M3 (olfactory receptor family 2 subfamily M member 3)
- OR52N4 (olfactory receptor family 52 subfamily N member 4)
- OR5C1 (olfactory receptor family 5 subfamily C member 1)
- OR6C70 (olfactory receptor family 6 subfamily C member 70)
- OR8G2P (olfactory receptor family 8 subfamily G member 2 pseudogene)
- OSGIN2 (oxidative stress induced growth inhibitor family member 2)
- PAM16 (presequence translocase associated motor 16)
- PANK2 (pantothenate kinase 2)
- PBK (PDZ binding kinase)
- PCDHA11 (protocadherin alpha 11)
- PCDHB10 (protocadherin beta 10)
- PCDHGA1 (protocadherin gamma subfamily A, 1)
- PDGFRA (platelet derived growth factor receptor alpha)
- PDGFRB (platelet derived growth factor receptor beta)
- PEX5 (peroxisomal biogenesis factor 5)
- PHYHIPL (phytanoyl-CoA 2-hydroxylase interacting protein like)
- POMT1 (protein O-mannosyltransferase 1)
- PPP1R15B (protein phosphatase 1 regulatory subunit 15B)
- PRCP (prolylcarboxypeptidase)
- PRORP (protein only RNase P catalytic subunit)
- PRSS35 (serine protease 35)
- PSMC3IP (PSMC3 interacting protein)
- PTTG1IP (PTTG1 interacting protein)
- RBL2 (RB transcriptional corepressor like 2)
- RBM48 (RNA binding motif protein 48)
- REEP2 (receptor accessory protein 2)
- RMI1 (RecQ mediated genome instability 1)
- RNF150 (ring finger protein 150)
- ROBO3 (roundabout guidance receptor 3)
- S100A6 (S100 calcium binding protein A6)
- S100A8 (S100 calcium binding protein A8)
- SAP30BP (SAP30 binding protein)
- SAXO1 (stabilizer of axonemal microtubules 1)
- SCN3B (sodium voltage-gated channel beta subunit 3)
- SH2D4A (SH2 domain containing 4A)
- SIK2 (salt inducible kinase 2)
- SKIL (SKI like proto-oncogene)
- SLC16A5 (solute carrier family 16 member 5)
- SLC27A5 (solute carrier family 27 member 5)
- SNORD71 (small nucleolar RNA, C/D box 71)
- SPRR1B (small proline rich protein 1B)
- SPSB2 (splA/ryanodine receptor domain and SOCS box containing 2)
- SPTLC1 (serine palmitoyltransferase long chain base subunit 1)
- SRD5A2 (steroid 5 alpha-reductase 2)
- ST8SIA4 (ST8 alpha-N-acetyl-neuraminide alpha-2,8-sialyltransferase 4)
- STAM (signal transducing adaptor molecule)
- STARD3NL (STARD3 N-terminal like)
- STOX2 (storkhead box 2)
- SVEP1 (sushi, von Willebrand factor type A, EGF and pentraxin domain containing 1)
- TBC1D2B (TBC1 domain family member 2B)
- TENT2 (terminal nucleotidyltransferase 2)
- TFPI (tissue factor pathway inhibitor)
- TINAG (tubulointerstitial nephritis antigen)
- TMEM144 (transmembrane protein 144)
- UBE2I (ubiquitin conjugating enzyme E2 I)
- UGT2A3 (UDP glucuronosyltransferase family 2 member A3)
- VAMP7 (vesicle associated membrane protein 7)
- VTA1 (vesicle trafficking 1)
- VTI1A (vesicle transport through interaction with t-SNAREs 1A)
- WASL (WASP like actin nucleation promoting factor)
- ZCCHC12 (zinc finger CCHC-type containing 12)
- ZNF35 (zinc finger protein 35)
- ZNF354B (zinc finger protein 354B)
- ZNF729 (zinc finger protein 729)

Set: NOBOX
NOBOX oogenesis homeobox. This homeobox gene encodes a transcription factor that is thought to play a role in oogenesis. In mice, it is essential for folliculogenesis and regulation of oocyte-specific genes. Defects in this gene result in premature ovarian failure type 5.[provided by RefSeq, May 2011] (NCBI Entrez Gene Database, 135935)
Link: http://www.ncbi.nlm.nih.gov/gene/135935
